KIF20B
Homo sapiens, Harmonizome dataset Pathway Commons Protein-Protein Interactions

kinesin family member 20B.  (NCBI Entrez Gene Database, 9585)

Link: http://www.ncbi.nlm.nih.gov/gene/9585
Set type: interacting protein
Association: protein-protein associations from low-throughput or high-throughput protein-protein interaction data
Measurement: association by data aggregation

Genes (857):
ABCA1, ABCA9, ABCB1, ABR, ABRA, ACACA, ACACB, ACAP2, ACOT11, ACTC1, ACTN4, ADAM10, ADAMTS20, ADNP, ADRM1, AGK, AGPAT1, AHDC1, AHNAK, AHNAK2, AIDA, AIFM2, AJAP1, AKT1S1, ALPK3,
ALYREF, ANKRD11, ANLN, ANXA1, ANXA11, ANXA2, ANXA3, ANXA4, ANXA5, ANXA6, ANXA7, ANXA9, AP1G1, AP1M2, AP2A1, AP2B1, AP3D1, AP4B1, ARAP1, ARCN1, ARF1, ARF4, ARFGAP1, ARG1, ARHGAP35,
ARHGAP8, ARHGEF10L, ARID4B, ARID5B, ARL1, ARL2, ARL6IP1, ARL8A, ASAH1, ASPSCR1, ATG5, ATG7, ATM, ATP5F1C, ATP5PO, ATP6V0C, ATP6V0D1, ATP6V1A, ATP6V1B2, ATP6V1C1, ATP6V1C2, ATP6V1D, ATP6V1E1, ATP6V1G1, ATP6V1H,
BAHCC1, BAZ1A, BAZ1B, BCAP29, BCAP31, BCCIP, BCLAF1, BET1, BICRA, BIN1, BLOC1S5, BLOC1S6, BMI1, BPTF, BRD10, BRWD1, BUB1, C4A, CAB39, CACNA1G, CACYBP, CADPS2, CALCOCO2, CALD1, CALR,
CANX, CASK, CAVIN3, CBFB, CBX6, CBX8, CCDC50, CCM2L, CCND1, CDC26, CDC42, CDC42BPB, CDC42EP1, CDC5L, CDIPT, CDK1, CDK4, CDK5, CDK5RAP2, CDV3, CENPV, CEP135, CEP170, CEP350, CEP55,
CFAP91, CFL1, CHAF1A, CHAF1B, CHAMP1, CHD3, CHD4, CHMP1A, CHMP1B, CHMP2A, CHMP5, CHP1, CISD2, CKAP4, CKAP5, CLEC11A, CLSTN1, CLTA, CLTC, CNN2, CNOT11, CNOT4, CNPY3, CNTN5, COG3,
COG4, COMMD3, COPB1, COPB2, COPE, COPG1, COPZ1, CPNE1, CPNE3, CPSF2, CROCC, CSF1, CSMD2, CSNK1A1, CSNK2A1, CSNK2A2, CSNK2B, CTBP1, CTNNB1, CTNND1, CTR9, CYBA, CYP2U1, DACT1, DCAF12L2,
DCTN2, DCTN3, DDX24, DDX47, DDX51, DENND3, DENND6B, DGKK, DGKQ, DGKZ, DHX58, DIAPH1, DIDO1, DIMT1, DIP2B, DIRAS2, DNAH8, DNAJB12, DNM2, DNMBP, DNMT1, DOCK1, DOCK5, DOCK6, DPM1,
DST, DUSP15, DUSP3, DYNC1H1, DYNC1I2, DYNC1LI1, DYNC1LI2, DYNLRB1, E2F1, ECSIT, EHD1, EHD4, EHHADH, EIF2B1, EIF2B2, EIF2B3, EIF2B4, EIF2B5, EIF2D, ELAVL1, ELFN1, ELMO3, ELP4, EP300, EP400,
EPB41L2, EPC1, EPHA2, EPS8, EPS8L2, EPS8L3, ERBIN, ERCC6L2, ERGIC1, ERGIC3, ERLIN1, ERLIN2, ERP44, ESCO2, ESF1, ETV3, ETV6, EXOC1, EXOC2, EXOC3, EXOC4, EXOC5, EXOC6, EXOC7, EXOC8,
EXOSC1, FAF2, FAM117B, FANCM, FASTKD1, FBL, FERMT3, FGD4, FLNA, FLNB, FLOT1, FN1, FNBP1L, FOSL2, FOXC2, FRMD6, FRMPD3, FRMPD4, FZD10, FZR1, GAA, GABRR1, GBF1, GDI2, GEMIN5,
GFPT1, GIGYF2, GLYR1, GNA11, GNAI1, GNAI2, GNAI3, GNAS, GNB1, GNL3, GOLIM4, GOLPH3, GOPC, GOSR1, GOSR2, GPR158, GPRC5A, GRB2, GRIPAP1, GSK3B, GTF3C4, GTPBP4, H1-1, H1-10, H1-2,
H1-4, H2AC4, H2AZ1, H2BC1, H2BC14, H2BC3, H3-3A, H3-4, H4C6, HADHB, HCFC1, HCFC2, HGS, HIRA, HK1, HLA-C, HLF, HMGN5, HNRNPC, HOOK1, HOXA10, HOXB5, HSD17B4, HSPA1B, HSPB1,
HTT, IGF2BP1, IGF2BP2, IGF2BP3, IL16, IL1B, ILF2, ILF3, ILKAP, IMMT, INSM1, IPCEF1, IQGAP1, IQGAP2, IQGAP3, IST1, ITGAL, JAK1, JUN, KALRN, KANK2, KARS1, KCNG3, KHDRBS1, KIAA0319,
KIF12, KIF1A, KIF2A, KIF4A, KIF5B, KIFC1, KLC1, KLC2, KLC4, KLF10, KMT2A, KNL1, KRI1, KRR1, LAMP1, LAS1L, LBX2, LCN12, LGALS1, LGALS7B, LGMN, LGR5, LIG3, LIMS1, LIN7C,
LMO7, LOX, LRCH4, LRP10, LRP1B, LTV1, LUZP1, MAD2L1, MAGEB10, MAGI1, MAP1A, MAP2K3, MAP2K4, MAP3K1, MAP3K5, MAP3K7, MAP7D1, MAPK1, MAPK14, MAPK3, MAPK7, MAPK8, MAPK8IP3, MAPKAPK3, MAPRE1,
MARK2, MAST4, MATN4, MAX, MCF2L2, MCM2, MCM4, MCTP2, MED12L, MFHAS1, MIB1, MIDEAS, MOSPD2, MOV10, MRGBP, MRPL14, MRTFA, MTOR, MTRF1, MUC3A, MUC5AC, MVP, MYC, MYH9, MYO18A,
MYO1D, MYO7B, MYOF, NAIP, NAPG, NAV3, NBN, NCAPG, NCOR1, NCOR2, NFIL3, NIBAN2, NOA1, NOMO2, NOP2, NPC1L1, NPM1, NPR1, NPTX2, NRAS, NRBP1, NRDC, NSF, NSMCE3, NUCLEOLIN,
NUDC, NUMA1, NUP50, NUP98, OBSCN, OGA, OPHN1, OSBP, OSBPL10, OTUD4, PABPC1, PADI2, PALD1, PCBP2, PCGF1, PCGF2, PCGF3, PCGF5, PCGF6, PDCD11, PDCD4, PDCD6, PDCD6IP, PDHA2, PDLIM4,
PDS5A, PDS5B, PFDN2, PGAM5, PGD, PHB1, PHB2, PHC2, PHF20, PHF6, PIK3C2B, PIK3R1, PIN1, PITPNA, PITPNB, PITX2, PKM, PKN2, PLA2G4A, PLA2G4B, PLEC, PLEK2, PLEKHA2, PLEKHA5, PLEKHA7,
PLEKHF2, PLEKHG3, PLEKHH1, PLIN3, PLOD2, PLS1, PML, POLG, POLR3A, POP4, PPA2, PPAN, PPIP5K2, PPM1A, PPP1CA, PPP1CB, PPP1R3A, PPP1R7, PPP1R9B, PPP2CA, PPP2R3B, PPP4R3A, PPP5C, PRAF2, PREX2,
PRG4, PRKAB1, PRKAG1, PRKAR1B, PRKAR2A, PRKCD, PRKDC, PRR11, PRRC2A, PSEN1, PSMA3, PSMC1, PSMD2, PTBP1, PTK2, PTP4A1, PTPN1, PUM3, QPCTL, RAB10, RAB11B, RAB11FIP5, RAB13, RAB14, RAB17,
RAB18, RAB19, RAB1A, RAB21, RAB23, RAB2A, RAB33B, RAB35, RAB3GAP1, RAB43, RAB5A, RAB5B, RAB5C, RAB6A, RAB7A, RAB8A, RAB9A, RABAC1, RABEP1, RABL3, RABL6, RAC1, RACGAP1, RACK1, RAD17,
RAD50, RAG1, RALA, RALB, RALGAPA1, RAN, RANBP1, RANBP17, RANGAP1, RAP1A, RAP1GDS1, RAP2B, RAPGEF4, RASL11A, RBFA, RBFOX2, RBM10, RBM39, RBX1, RFX7, RHEB, RHOA, RHOT1, RHOT2, RIF1,
RIMS1, RIMS2, RING1, RINT1, RMND1, RNF2, RPL26L1, RPP30, RPRD2, RPS16, RPS2, RPS21, RPS27L, RPS6KA5, RRAS2, RRM1, RRP1B, RSF1, RSU1, RTL9, RTN3, RUNX1, RUNX2, RUVBL1, SACM1L,
SACS, SAMD9L, SAR1A, SBNO2, SCAMP1, SCAMP2, SCAMP3, SCARB2, SCFD1, SCFD2, SCML2, SCP2, SDF4, SDHA, SEC11C, SEC22B, SEC23A, SEC31A, SEC61A1, SEC61B, SEL1L, SEPTIN10, SEPTIN11, SEPTIN14, SEPTIN2,
SEPTIN7, SEPTIN8, SEPTIN9, SERPINH1, SETD2, SETX, SFT2D3, SGK3, SGO2, SH3RF1, SHANK2, SHB, SHE, SIGMAR1, SIPA1L3, SKP1, SLC25A10, SLC25A33, SLC30A9, SMAD2, SMAD4, SMARCA5, SMC1A, SMC2, SMC3,
SMC4, SMC6, SMTN, SMYD4, SNAP23, SNF8, SNPH, SNRPD2, SNRPF, SNX1, SNX12, SNX13, SNX14, SNX19, SNX2, SNX3, SNX4, SNX5, SPAG9, SPATA31H1, SPECC1L, SPTBN1, SQOR, SSB, ST6GALNAC6,
STAG1, STAM, STAMBPL1, STARD10, STARD5, STAT1, STAT3, STAU1, STEAP3, STOML2, STX12, STX16, STX17, STX18, STX3, STX4, STX5, STXBP2, STXBP3, SUCLG1, SUCLG2, SWAP70, SYK, SYNE1, SYNE2,
SYNJ2BP, TAF1, TAF2, TAGLN2, TAP1, TAP2, TBC1D4, TBL2, TDG, TEC, TENM2, TEX2, TFRC, TJP1, TJP2, TLN1, TLN2, TM9SF1, TMED10, TMEM131L, TMPRSS11A, TNFAIP8, TNFRSF18, TNPO1, TNR,
TNS2, TOM1, TOPAZ1, TP53BP2, TPH1, TPP1, TPX2, TRABD2A, TRAK1, TRAP1, TRAPPC3, TRAPPC4, TRIM24, TRIM28, TRPM1, TRRAP, TSR1, TUBA4A, TUBB3, TUBB6, TUFM, TXLNA, TXLNG, TXN, UBA1,
UBA52, UBC, UBE2O, UBR1, UBTF, UCHL3, UHRF1, ULK2, ULK3, UNC93B1, UQCRFS1, URGCP, USE1, USH1C, USP10, USP36, USP48, USP8, USP9X, VAC14, VAMP3, VAMP7, VAMP8, VAPA, VAPB,
VASP, VAV2, VIPAS39, VPS16, VPS18, VPS25, VPS26A, VPS28, VPS29, VPS33A, VPS33B, VPS35, VPS36, VPS37B, VPS4A, VPS4B, VPS51, VTA1, VTI1A, WASF2, WASHC2A, WASL, WDFY3, WIPF1, XKRX,
XPO4, XPO7, XPOT, XYLT1, YAF2, YBX1, YBX3, YTHDC2, YWHAB, ZBTB18, ZBTB40, ZC3H18, ZC3H7B, ZCCHC3, ZFHX3, ZFPL1, ZFR, ZFYVE1, ZMYM4, ZNF106, ZNF33A, ZNF33B, ZNF354B, ZNF541, ZNF586,
ZNF703, ZNF717, ZNF740, ZW10, ZWILCH, ZWINT, ZZEF1
